# FAM13B

Organism: Homo sapiens
Source: miEAA, NPInter mature

microRNAs (8):
- hsa-miR-515-3p
- hsa-miR-519e-3p
- hsa-miR-512-3p
- hsa-miR-550a-5p
- hsa-miR-1909-3p
- hsa-miR-1246
- hsa-miR-624-3p
- hsa-miR-33b-3p
